Organism: Rattus norvegicus
Source: Rat Genome Database disease ontology annotations
Evidence codes: ISO sequence orthology

Genes annotated directly (5):
- Edn1 (endothelin 1): ISO from CTD PMID:15371886
- Mbp (myelin basic protein): ISO PMID:16680560
- Mpo (myeloperoxidase): ISO from ClinVar PMID:15108282
- Papss1 (3'-phosphoadenosine 5'-phosphosulfate synthase 1): ISO from ClinVar
- Zfx (zinc finger protein X-linked): ISO from ClinVar PMID:25741868

Disease: Urinary Retention
Inability to empty the URINARY BLADDER with voiding (URINATION).
Identifier: DOID:9001809
Parent terms: is a Urination Disorders
